# magnesium ion export from mitochondrion

Organism: Drosophila melanogaster
Source: Gene Ontology annotations
Aspect: biological process
Evidence codes: IDA direct assay; IMP mutant phenotype

The directed movement of magnesium ions out of mitochondrial matrix into the cytosol by means of some agent such as a transporter or pore.

Genes annotated directly (1):
- MME1 (Mitochondrial Magnesium Exporter 1): involved in, IDA PMID:26462626; IMP PMID:26462626

Identifier: GO:1990616
Synonyms: magnesium ion efflux from mitochondrion
Parent terms: is a mitochondrial magnesium ion transmembrane transport
